# cellular response to peptide

Organism: Canis lupus familiaris
Source: Gene Ontology annotations
Aspect: biological process
Evidence codes: IEA electronic annotation

Any process that results in a change in state or activity of a cell (in terms of movement, secretion, enzyme production, gene expression, etc.) as a result of a peptide stimulus.

Genes annotated directly (1):
- NPR2 (natriuretic peptide receptor 2): involved in, IEA

Identifier: GO:1901653
Parent terms: is a cellular response to chemical stimulus; is a response to peptide
